Organism: Homo sapiens
Source: Harmonizome dataset DisGeNET Gene-Disease Associations
Set type: disease
Association: gene-disease associations curated from genetic association studies
Measurement: genetic association by data aggregation from genome-wide association and other genetic association studies

Genes (50):
- KRT10 (keratin 10)
- FGFR3 (fibroblast growth factor receptor 3)
- MAL (mal, T cell differentiation protein (MAL blood group))
- DSG3 (desmoglein 3)
- MRC1 (mannose receptor C-type 1)
- IVL (involucrin)
- KRT19 (keratin 19)
- EGF (epidermal growth factor)
- MIB1 (MIB E3 ubiquitin protein ligase 1)
- CD40 (CD40 molecule)
- IL10 (interleukin 10)
- CD44 (CD44 molecule (IN blood group))
- PCNA (proliferating cell nuclear antigen)
- PLD2 (phospholipase D2)
- BCL2 (BCL2 apoptosis regulator)
- MMP13 (matrix metallopeptidase 13)
- AQP3 (aquaporin 3 (Gill blood group))
- APOA1 (apolipoprotein A1)
- CD40LG (CD40 ligand)
- PLIN2 (perilipin 2)
- COL17A1 (collagen type XVII alpha 1 chain)
- TP53 (tumor protein p53)
- MMUT (methylmalonyl-CoA mutase)
- KLF4 (KLF transcription factor 4)
- MCM2 (minichromosome maintenance complex component 2)
- ITGB4 (integrin subunit beta 4)
- SLC12A9 (solute carrier family 12 member 9)
- OVOL1 (ovo like transcriptional repressor 1)
- S100A4 (S100 calcium binding protein A4)
- HIPK2 (homeodomain interacting protein kinase 2)
- LAMC2 (laminin subunit gamma 2)
- AHR (aryl hydrocarbon receptor)
- PTTG1 (PTTG1 regulator of sister chromatid separation, securin)
- APOE (apolipoprotein E)
- CCND1 (cyclin D1)
- HSPA4 (heat shock protein family A (Hsp70) member 4)
- OVOL2 (ovo like zinc finger 2)
- MKI67 (marker of proliferation Ki-67)
- NOTCH1 (notch receptor 1)
- MMP7 (matrix metallopeptidase 7)
- PIK3CA (phosphatidylinositol-4,5-bisphosphate 3-kinase catalytic subunit alpha)
- KRT1 (keratin 1)
- CDKN1A (cyclin dependent kinase inhibitor 1A)
- CDKN2A (cyclin dependent kinase inhibitor 2A)
- MMP12 (matrix metallopeptidase 12)
- SIRT1 (sirtuin 1)
- MMP10 (matrix metallopeptidase 10)
- RMDN3 (regulator of microtubule dynamics 3)
- CSK (C-terminal Src kinase)
- TLR4 (toll like receptor 4)

Set: Perianal Squamous Intraepithelial Neoplasia
Link: https://www.disgenet.org/browser/0/1/0/C1332271
